# Taste Disorders

Organism: Homo sapiens
Source: Harmonizome dataset CTD Gene-Disease Associations
Set type: disease
Association: gene-disease associations by manual literature curation
Measurement: association by literature curation

Genes (79):
- FAS (Fas cell surface death receptor)
- OXT (oxytocin/neurophysin I prepropeptide)
- CYP3A4 (cytochrome P450 family 3 subfamily A member 4)
- IL6 (interleukin 6)
- IFNG (interferon gamma)
- TNF (tumor necrosis factor)
- CAT (catalase)
- CASP3 (caspase 3)
- ABCC4 (ATP binding cassette subfamily C member 4 (PEL blood group))
- ABCC3 (ATP binding cassette subfamily C member 3)
- IL4 (interleukin 4)
- COL3A1 (collagen type III alpha 1 chain)
- BCL2 (BCL2 apoptosis regulator)
- ABCB1 (ATP binding cassette subfamily B member 1)
- IL1B (interleukin 1 beta)
- ALB (albumin)
- SLC22A2 (solute carrier family 22 member 2)
- S100A8 (S100 calcium binding protein A8)
- CXCL8 (C-X-C motif chemokine ligand 8)
- ABCC2 (ATP binding cassette subfamily C member 2)
- SLC22A7 (solute carrier family 22 member 7)
- CCND1 (cyclin D1)
- GSTP1 (glutathione S-transferase pi 1)
- CLCN3 (Cl-/H+ antiporter 3)
- EDN1 (endothelin 1)
- CYP2C9 (cytochrome P450 family 2 subfamily C member 9)
- HMGCS2 (3-hydroxy-3-methylglutaryl-CoA synthase 2)
- S100A9 (S100 calcium binding protein A9)
- H2AX (H2A.X variant histone)
- PTGS2 (prostaglandin-endoperoxide synthase 2)
- SOD2 (superoxide dismutase 2)
- CYP1A2 (cytochrome P450 family 1 subfamily A member 2)
- COX6A1 (cytochrome c oxidase subunit 6A1)
- CASP9 (caspase 9)
- MMP9 (matrix metallopeptidase 9)
- CPT1A (carnitine palmitoyltransferase 1A)
- ATF3 (activating transcription factor 3)
- DDIT3 (DNA damage inducible transcript 3)
- NR3C2 (nuclear receptor subfamily 3 group C member 2)
- MYH7 (myosin heavy chain 7)
- TGFB1 (transforming growth factor beta 1)
- EGFR (epidermal growth factor receptor)
- NOS3 (nitric oxide synthase 3)
- MMP2 (matrix metallopeptidase 2)
- IGFBP3 (insulin like growth factor binding protein 3)
- NBN (nibrin)
- VEGFA (vascular endothelial growth factor A)
- COX5A (cytochrome c oxidase subunit 5A)
- FLNB (filamin B)
- NFKB1 (nuclear factor kappa B subunit 1)
- FKBP5 (FKBP prolyl isomerase 5)
- CDKN1B (cyclin dependent kinase inhibitor 1B)
- DHFR (dihydrofolate reductase)
- PTEN (phosphatase and tensin homolog)
- TP53 (tumor protein p53)
- COL1A1 (collagen type I alpha 1 chain)
- GUCY1B1 (guanylate cyclase 1 soluble subunit beta 1)
- IL10 (interleukin 10)
- MAPK3 (mitogen-activated protein kinase 3)
- DNAJA3 (DnaJ heat shock protein family (Hsp40) member A3)
- SKIC8 (SKI8 subunit of superkiller complex)
- BAX (BCL2 associated X, apoptosis regulator)
- HTRA1 (HtrA serine peptidase 1)
- ODC1 (ornithine decarboxylase 1)
- MAPK1 (mitogen-activated protein kinase 1)
- EPO (erythropoietin)
- ABCG2 (ATP binding cassette subfamily G member 2 (JR blood group))
- TNNI3 (troponin I3, cardiac type)
- SERPINE1 (serpin family E member 1)
- ESR2 (estrogen receptor 2)
- COL6A1 (collagen type VI alpha 1 chain)
- PPP1R12A (protein phosphatase 1 regulatory subunit 12A)
- FASN (fatty acid synthase)
- NFE2L2 (NFE2 like bZIP transcription factor 2)
- ECHS1 (enoyl-CoA hydratase, short chain 1)
- CDKN1A (cyclin dependent kinase inhibitor 1A)
- CYP1A1 (cytochrome P450 family 1 subfamily A member 1)
- IL1A (interleukin 1 alpha)
- ECI1 (enoyl-CoA delta isomerase 1)

Link: http://ctdbase.org/detail.go?type=disease&acc=MESH:D013651
